# Lymph Node-innate Lymphoid Cell

Organism: Homo sapiens
Source: Enrichr library Tabula Sapiens
Set type: marker genes of a cell type
Resource: https://tabula-sapiens-portal.ds.czbiohub.org/

Genes (100):
- RPLP1 (ribosomal protein lateral stalk subunit P1)
- MT-ND4 (mitochondrially encoded NADH dehydrogenase 4)
- RPS7 (ribosomal protein S7)
- FOS (Fos proto-oncogene, AP-1 transcription factor subunit)
- RPL39 (ribosomal protein L39)
- PTMA (prothymosin alpha)
- RPS19 (ribosomal protein S19)
- CD69 (CD69 molecule)
- RPL37 (ribosomal protein L37)
- RPL5 (ribosomal protein L5)
- MT-CO2 (mitochondrially encoded cytochrome c oxidase II)
- RPL35 (ribosomal protein L35)
- RPS27 (ribosomal protein S27)
- RPS21 (ribosomal protein S21)
- CXCR4 (C-X-C motif chemokine receptor 4)
- RPLP0 (ribosomal protein lateral stalk subunit P0)
- RPS3A (ribosomal protein S3A)
- EEF1A1 (eukaryotic translation elongation factor 1 alpha 1)
- RPL8 (ribosomal protein L8)
- TMSB4X (thymosin beta 4 X-linked)
- RPS14 (ribosomal protein S14)
- FTL (ferritin light chain)
- RPL7A (ribosomal protein L7a)
- NFKBIA (NFKB inhibitor alpha)
- RPS15 (ribosomal protein S15)
- FAU (FAU ubiquitin like and ribosomal protein S30 fusion)
- RPL26 (ribosomal protein L26)
- RPL10A (ribosomal protein L10a)
- RPL36 (ribosomal protein L36)
- RPL19 (ribosomal protein L19)
- RPL34 (ribosomal protein L34)
- RPS3 (ribosomal protein S3)
- RPSA (ribosomal protein SA)
- MT-ND1 (mitochondrially encoded NADH dehydrogenase 1)
- RPL30 (ribosomal protein L30)
- RPL21 (ribosomal protein L21)
- RPL29 (ribosomal protein L29)
- RPL6 (ribosomal protein L6)
- B2M (beta-2-microglobulin)
- RPL28 (ribosomal protein L28)
- EEF1B2 (eukaryotic translation elongation factor 1 beta 2)
- MT-CYB (mitochondrially encoded cytochrome b)
- RPL32 (ribosomal protein L32)
- RPL13A (ribosomal protein L13a)
- AREG (amphiregulin)
- RPS5 (ribosomal protein S5)
- RPL18 (ribosomal protein L18)
- UBA52 (ubiquitin A-52 residue ribosomal protein fusion product 1)
- MT-ND3 (mitochondrially encoded NADH dehydrogenase 3)
- JUND (JunD proto-oncogene, AP-1 transcription factor subunit)
- HSP90AA1 (heat shock protein 90 alpha family class A member 1)
- RPS23 (ribosomal protein S23)
- RPL3 (ribosomal protein L3)
- RPL37A (ribosomal protein L37a)
- RPL11 (ribosomal protein L11)
- TMSB10 (thymosin beta 10)
- RPL9 (ribosomal protein L9)
- ZFP36L2 (ZFP36 like 2 zinc finger CCCH-type)
- TXNIP (thioredoxin interacting protein)
- RPS9 (ribosomal protein S9)
- RPL27A (ribosomal protein L27a)
- RPS20 (ribosomal protein S20)
- RPL15 (ribosomal protein L15)
- RPS18 (ribosomal protein S18)
- EIF1 (eukaryotic translation initiation factor 1)
- RPS16 (ribosomal protein S16)
- MT-ND2 (mitochondrially encoded NADH dehydrogenase 2)
- RPS6 (ribosomal protein S6)
- RPS11 (ribosomal protein S11)
- RACK1 (receptor for activated C kinase 1)
- NACA (nascent polypeptide associated complex subunit alpha)
- RPL12 (ribosomal protein L12)
- RPL14 (ribosomal protein L14)
- RPLP2 (ribosomal protein lateral stalk subunit P2)
- MT-ATP6 (mitochondrially encoded ATP synthase 6)
- ZFP36 (ZFP36 zinc finger CCCH-type)
- JUN (Jun proto-oncogene, AP-1 transcription factor subunit)
- FTH1 (ferritin heavy chain 1)
- RPL23A (ribosomal protein L23a)
- RPS28 (ribosomal protein S28)
- RPS25 (ribosomal protein S25)
- RPS24 (ribosomal protein S24)
- IL7R (interleukin 7 receptor)
- RPS29 (ribosomal protein S29)
- SRGN (serglycin)
- RPS27A (ribosomal protein S27a)
- TPT1 (tumor protein, translationally-controlled 1)
- RPL38 (ribosomal protein L38)
- MT-CO1 (mitochondrially encoded cytochrome c oxidase I)
- TSC22D3 (TSC22 domain family member 3)
- RPS13 (ribosomal protein S13)
- RPS4X (ribosomal protein S4 X-linked)
- RPS2 (ribosomal protein S2)
- BTG1 (BTG anti-proliferation factor 1)
- RPS15A (ribosomal protein S15a)
- RPS8 (ribosomal protein S8)
- MT-CO3 (mitochondrially encoded cytochrome c oxidase III)
- RPL41 (ribosomal protein L41)
- RPL18A (ribosomal protein L18a)
- RPL35A (ribosomal protein L35a)
